# Developmental stagnation

Organism: Homo sapiens
Source: Human Phenotype Ontology gene annotations

A cessation of the development of a child in the areas of motor skills, speech and language, cognitive skills, and social and/or emotional skills.

Genes with this phenotype in their diseases (19):
- NUP62 (nucleoporin 62): familial infantile bilateral striatal necrosis (OMIM:271930)
- ZNHIT3 (zinc finger HIT-type containing 3): PEHO syndrome (OMIM:260565)
- VPS11 (VPS11 core subunit of CORVET and HOPS complexes): leukodystrophy, hypomyelinating, 12 (OMIM:616683)
- GABBR2 (gamma-aminobutyric acid type B receptor subunit 2): Atypical Rett syndrome (ORPHA:3095, occasional); neurodevelopmental disorder with poor language and loss of hand skills (OMIM:617903, 1/1)
- SMC1A (structural maintenance of chromosomes 1A): Atypical Rett syndrome (ORPHA:3095, occasional)
- RNH1 (ribonuclease/angiogenin inhibitor 1): encephalitis, acute, infection-induced, susceptibility to, 12 (OMIM:620461, 1/2)
- MECP2 (methyl-CpG binding protein 2): Atypical Rett syndrome (ORPHA:3095, occasional)
- RARS1 (arginyl-tRNA synthetase 1): RARS-related autosomal recessive hypomyelinating leukodystrophy (ORPHA:438114, frequent)
- NTNG1 (netrin G1): Atypical Rett syndrome (ORPHA:3095, occasional)
- GLB1 (galactosidase beta 1): GM1 gangliosidosis type 2 (OMIM:230600)
- POLR2A (RNA polymerase II subunit A): neurodevelopmental disorder with hypotonia and variable intellectual and behavioral abnormalities (OMIM:618603, 4/15)
- MCOLN1 (mucolipin TRP cation channel 1): Mucolipidosis type IV (ORPHA:578, very frequent); mucolipidosis type IV (OMIM:252650)
- ACER3 (alkaline ceramidase 3): alkaline ceramidase 3 deficiency (OMIM:617762, 2/2)
- SMPD1 (sphingomyelin phosphodiesterase 1): Infantile neurovisceral acid sphingomyelinase deficiency (ORPHA:77292, frequent)
- SCN1B (sodium voltage-gated channel beta subunit 1): developmental and epileptic encephalopathy, 52 (OMIM:617350)
- PHGDH (phosphoglycerate dehydrogenase): 3-phosphoglycerate dehydrogenase deficiency, infantile/juvenile form (ORPHA:79351, frequent)
- PTPN23 (protein tyrosine phosphatase non-receptor type 23): neurodevelopmental disorder and structural brain anomalies with or without seizures and spasticity (OMIM:618890, 1/1)
- CDKL5 (cyclin dependent kinase like 5): Atypical Rett syndrome (ORPHA:3095, occasional)
- ACAN (aggrecan): Short stature-advanced bone age-early-onset osteoarthritis syndrome (ORPHA:435804, frequent)

Further genes annotated to more specific terms (2):
ST3GAL5, SATB1

Identifier: HP:0007281
Synonyms: Developmental arrest
Parent terms: is a Neurodevelopmental abnormality
Child terms with annotated genes: Developmental stagnation at onset of seizures (2)
